# DNA ligase IV complex

Organism: Dictyostelium discoideum
Source: Gene Ontology annotations
Aspect: cellular component
Evidence codes: IBA biological aspect of ancestor

A eukaryotically conserved protein complex that contains DNA ligase IV and is involved in DNA repair by non-homologous end joining; in addition to the ligase, the complex also contains XRCC4 or a homolog, e.g. Saccharomyces Lif1p.

Genes annotated directly (3):
- DDB_G0284785 (hypothetical protein): part of, IBA
- lig4 (BRCT domain-containing protein): part of, IBA
- xrcc4 (hypothetical protein): part of, IBA

Identifier: GO:0032807
Synonyms: DNA ligase IV-XRCC4 complex
Parent terms: is a nonhomologous end joining complex; is a nuclear protein-containing complex
